loratadine
Homo sapiens, DSigDB

Evidence: ChEMBL activity

Targets (7):
- CYP2C19 (cytochrome P450 family 2 subfamily C member 19): Potency 398.1 nM
- CYP2C9 (cytochrome P450 family 2 subfamily C member 9): Potency 15848.9 nM; AC50 15848.9 nM
- CYP2D6 (cytochrome P450 family 2 subfamily D member 6 (gene/pseudogene)): Potency 31622.8 nM
- HIF1A (hypoxia inducible factor 1 subunit alpha): Potency 15848.9 nM
- MAPK1 (mitogen-activated protein kinase 1): Potency 19952.6 nM
- NPSR1 (neuropeptide S receptor 1): Potency 7943.3 nM; Potency 12589.3 nM
- TSHR (thyroid stimulating hormone receptor): Potency 39810.7 nM
